Organism: Rattus norvegicus
Source: miEAA, miRWalk GO mature

microRNAs (13):
rno-let-7a-5p, rno-miR-1-3p, rno-miR-145-5p, rno-miR-18a-5p, rno-miR-290, rno-miR-29a-3p, rno-miR-29c-3p, rno-miR-30a-5p, rno-miR-30b-5p, rno-miR-30c-5p, rno-miR-30d-5p, rno-miR-30e-5p, rno-miR-450a-5p

microRNA set: GO0005654 nucleoplasm
